Organism: Homo sapiens
Source: Enrichr library DepMap WG CRISPR Screens Broad CellLines 2019
Set type: genes whose CRISPR knockout reduces the fitness of a cancer cell line
Resource: https://depmap.org/

Genes (362):
ABCB10, ABT1, ACLY, ACOT12, ACSL3, ACTR5, ADAT3, AHCYL1, ANKRD17, ANP32A, AP3B1, API5, ARF6, ARID2, ARPC2, ASCL5, ASF1B, ASPM, ATF7IP, ATG4B, ATP1B3, ATP23, ATP5F1A, ATP5PF, ATXN7L3,
BCCIP, BET1, BMI1, BOLA2, BORCS5, BPTF, BRAT1, BRD2, BRD7, BRMS1, BSCL2, BTAF1, C12orf56, C19orf25, CAMLG, CAMSAP2, CAND1, CARM1, CARS2, CCDC12, CCNL2, CCP110, CD2BP2, CDC25A, CDIN1,
CDK12, CDK4, CDV3, CEACAM6, CENPP, CEP152, CEP55, CEP97, CEPT1, CHTOP, CIT, CLK2, CLPS, CNBP, COG6, COG7, COIL, COMT, COX10, COX11, COX18, CPAP, CRAMP1, CS, CSDE1,
CSH2, CSNK2A3, CTBP2, CTC1, CTDSP2, CYB5B, CYP4F11, DAXX, DAZAP1, DCPS, DDA1, DDI2, DDX28, DDX39B, DHX29, DHX38, DIDO1, DMKN, DNAJC19, DNMT1, DPF1, DPF2, DPPA3, DPPA5, DROSHA,
EAF1, EED, EGLN2, EIF4A2, EIF5AL1, ENSA, EP300, EXT1, EXT2, FAAP20, FAM162B, FBXO28, FBXW12, FDX2, FIBP, FIS1, FMO1, FOXM1, FTH1, GABPB2, GAD1, GGT1, GLCE, GLRX3, GOLGA6L10,
GPAT2, GPATCH1, GPHRA, GTF3C3, H1-4, H2BC10, H2BC12, H2BC15, H4C4, HERC2, HOXD11, HS6ST1, HSD11B1L, IER3, IFNLR1, ILK, INO80B, INPP5E, IQSEC1, ITGAV, ITGB5, JOSD1, KAT7, KCNA10, KCNK4,
KCTD16, KEAP1, KLF16, KLF5, KLHL7, KMT5A, KRAS, KRT17, KRT6A, KRTAP10-9, LARP1, LARP4, LEO1, LIN28B, LIN54, LINC02875, LIX1, LST1, MACIR, MAP2K7, MCM10, MED24, MED27, MED31, MEN1,
METTL5, MIMS1, MINDY2, MLLT10, MRPL1, MRPL22, MRPL24, MRPL37, MRPL44, MRPL46, MRPL48, MRPL51, MRPS15, MRPS2, MRPS28, MRPS30, MRTFA, MSL1, MT2A, MTERF4, MTF2, MXRA7, MYCBP, MZF1, NAA30,
NAGLU, NCDN, NDUFB7, NDUFS1, NEU2, NEUROG3, NFATC2IP, NGLY1, NGRN, NIPBL, NME6, NMNAT1, NOTO, NPIPA5, NPIPB5, NPIPB6, NSD3, NSMCE4A, NUFIP1, NUP58, NUTM1, OGDH, OGFOD1, OGFR, OR4N2,
OR52W1, OR7G2, PA2G4, PABIR1, PCED1B, PDCD6IP, PDCL, PHC1, PHIP, PIK3CA, PIM3, PLEKHN1, POLG, PRODH, PRPF39, PTAR1, PTCD1, PTMA, PUM1, PUS1, PYURF, RAB10, RANBP1, RANBP3, RBFOX2,
RBM15, RBM33, RBM4, REXO2, RFC1, RHEB, RHPN1, RHPN2, RIF1, RING1, RPL13A, RRAGA, SAMD4A, SAMD4B, SCNM1, SDF2L1, SETD1B, SETD5, SGPP1, SIRT1, SLBP, SLC22A17, SLC2A1, SLC39A10, SLC39A6,
SLX1A, SMARCA4, SMARCA5, SNAI2, SNAP29, SOX2, SP3, SP8, SPAG5, SPINT1, SPMIP3, SPRR2G, SPTAN1, SRSF9, ST20, STAG1, STN1, STRA13, STUB1, SUDS3, SUPT20H, SYNCRIP, SYNPO2L, TADA1, TADA2B,
TAF13, TAF1A, TAF3, TAF4, TAF5L, TAF6L, TBR1, TEF, TEFM, TEKT2, TM2D1, TMEM240, TOMM70, TOX4, TPM4, TRA2A, TREML2, TRIR, TRMT10C, TRMT6, TRMT61A, TSC22D2, TVP23C, TWF1, TYW1B,
UBE2C, UBE2E1, UBE2O, UBE2T, UBE3D, UBIAD1, UCHL5, UQCC2, USE1, USP17L5, VDAC1, VKORC1L1, VPS36, VPS4B, VPS53, VPS72, WBP4, WDR48, WDR59, WDR83, WDTC1, WRAP53, YJEFN3, YPEL1, YTHDF2,
ZBTB18, ZBTB7A, ZC3H13, ZC3H3, ZDHHC16, ZDHHC22, ZFR, ZNF133, ZNF335, ZNF506, ZNF658, ZNHIT1

Gene set: HCC2429
